Voltage-gated calcium channel alpha Cav3.3 (CACNA1I)
Therapeutic Target Database, literature-reported target

Gene: CACNA1I
Synonyms: Voltage-gated calcium channel subunit alpha Cav3.3; Voltage-dependent T-type calcium channel subunit alpha-1I; KIAA1120; Ca(v)3.3
Class: Voltage-gated ion channel
Function: Voltage-sensitive calcium channels (VSCC) mediate the entry of calcium ions into excitable cells and are also involved in a variety of calcium-dependent processes, including muscle contraction, hormone or neurotransmitter release, gene expression, cell motility, cell division and cell death. This channel gives rise to T-type calcium currents. T-type calcium channels belong to the "low-voltage activated (LVA)" group and are strongly blocked by nickel and mibefradil. A particularity of this type of channels is an opening at quite negative potentials, and a voltage-dependent inactivation. T-type channels serve pacemaking functions in both central neurons and cardiac nodal cells and support calcium signaling in secretory cells and vascular smooth muscle. They may also be involved in the modulation of firing patterns of neurons which is important for information processing as well as in cell growth processes. Gates in voltage ranges similar to, but higher than alpha 1G or alpha 1H (By similarity).

Drugs by highest clinical status
Terminated: U-92032 (inhibitor)
Investigative: ML218 (blocker (channel blocker))
